GO term: morula formation
Species: Homo sapiens
Database: Gene Ontology annotations
Description: The initial formation of a spherical embryonic mass of blastomeres formed before the blastula and resulting from cleavage of the fertilized ovum.
Identifier: GO:0140001
Parent terms: is a anatomical structure formation involved in morphogenesis
Aspect: biological process
Evidence codes: IEA electronic annotation; ISS sequence or structural similarity

Genes annotated directly (3):
- ESRRB (estrogen related receptor beta): involved in, ISS
- NR5A2 (nuclear receptor subfamily 5 group A member 2): involved in, ISS
- TFAP2C (transcription factor AP-2 gamma): involved in, ISS; IEA
